# altretamine

Organism: Homo sapiens
Source: DSigDB
Evidence: approved drug, PubChem bioassay activity

Targets (3):
- CYP1A2 (cytochrome P450 family 1 subfamily A member 2): IC50 4.0 uM
- FPR1 (formyl peptide receptor 1)
- PLCG1 (phospholipase C gamma 1)
